GO term: negative regulation of autophagy
Species: Gallus gallus
Database: Gene Ontology annotations
Description: Any process that stops, prevents, or reduces the frequency, rate or extent of autophagy. Autophagy is the process in which cells digest parts of their own cytoplasm.
Identifier: GO:0010507
Parent terms: is a negative regulation of catabolic process; is a regulation of autophagy
Regulates: negatively regulates autophagy
Child terms with annotated genes: negative regulation of macroautophagy (20); negative regulation of autophagy of mitochondrion (5); negative regulation of chaperone-mediated autophagy (1)
Aspect: biological process
Evidence codes: IBA biological aspect of ancestor; IEA electronic annotation; ISS sequence or structural similarity

Genes annotated directly (5):
- BCL2 (BCL2 apoptosis regulator): involved in, ISS; IEA
- DAP (death associated protein): involved in, IBA; IEA
- MTMR9LP (myotubularin related protein 9 like pseudogene): involved in, IBA
- RRAGD (Ras-related GTP binding D): involved in, IBA
- TPT1 (tumor protein, translationally-controlled 1): involved in, IBA

Genes annotated directly: involved in, IEA (19):
CPTP, EIF4G1, EIF4G2, EP300, FOXK1, FOXK2, IL10, KDM4A, KLHL22, LEPR, MCL1, MTOR, RPTOR, RUBCN, SIRT2, STAT3, TBC1D14, TRIM25, WNK1

Further genes annotated to more specific terms (19):
- A0A8V1ALD4
- CLEC16A (C-type lectin domain family 16 member A)
- CTSA (cathepsin A)
- EGFR (epidermal growth factor receptor)
- FEZ1 (fasciculation and elongation protein zeta 1)
- FEZ2 (fasciculation and elongation protein zeta 2)
- HTRA2 (HtrA serine peptidase 2)
- LRRK2 (leucine rich repeat kinase 2)
- LYPLA1 (lysophospholipase 1)
- LZTS1 (leucine zipper tumor suppressor 1)
- PINK1 (PTEN induced putative kinase 1)
- PPTC7 (PTC7 protein phosphatase homolog)
- QSOX1 (quiescin Q6 sulfhydryl oxidase 1)
- SCFD1 (sec1 family domain containing 1)
- SEC22B (SEC22 homolog B, vesicle trafficking protein)
- SMCR8 (Smith-Magenis syndrome chromosome region, candidate 8)
- UBQLN4 (ubiquilin 4)
- USP30 (ubiquitin specific peptidase 30)
- VPS13C (vacuolar protein sorting 13 homolog C)
